choline dehydrogenase activity
Drosophila melanogaster, Gene Ontology annotations

Catalysis of the reaction: A + choline = AH(2) + betaine aldehyde.

Identifier: GO:0008812
Parent terms: is a oxidoreductase activity, acting on CH-OH group of donors
Aspect: molecular function
Evidence codes: ISS sequence or structural similarity

Genes annotated directly (1):
- CG9514 (uncharacterized protein): enables, ISS
